# Q Fever

Organism: Homo sapiens
Source: Harmonizome dataset HuGE Navigator Gene-Phenotype Associations
Set type: phenotype
Association: gene-phenotype associations by automated GWAS curation
Measurement: genetic association by text-mining

A primary bacterial infectious disease that is a zoonotic infectious disease affecting multiple organs, has_material_basis_in Coxiella burnetii, which is transmitted_by inhalation of air contaminated by barnyard dust containing dried placental material, birth fluids, or excreta of infected herd animals, transmitted_by ingestion of contaminated milk, transmitted_by tick bites and transmitted_by contact with infected person. The infection has_symptom fever, has_symptom headache, has_symptom cough, has_symptom pleuritic chest pain, has_symptom myalgia and has_symptom arthralgia. (Human Disease Ontology, DOID_11100)

Genes (21):
- SLC6A4 (solute carrier family 6 member 4)
- SLC11A1 (solute carrier family 11 member 1)
- TLR4 (toll like receptor 4)
- MBL2 (mannose binding lectin 2)
- COMT (catechol-O-methyltransferase)
- SELL (selectin L)
- ICAM1 (intercellular adhesion molecule 1)
- TGFB1 (transforming growth factor beta 1)
- IFNG (interferon gamma)
- TNF (tumor necrosis factor)
- TLR2 (toll like receptor 2)
- IL1R1 (interleukin 1 receptor type 1)
- IL1RN (interleukin 1 receptor antagonist)
- HLA-B (major histocompatibility complex, class I, B)
- IL6 (interleukin 6)
- SELE (selectin E)
- HLA-DRB1 (major histocompatibility complex, class II, DR beta 1)
- IL4 (interleukin 4)
- IL10 (interleukin 10)
- IL1B (interleukin 1 beta)
- VDR (vitamin D receptor)
